Gene set: UMUC5
Species: Homo sapiens
Database: Harmonizome dataset DepMap CRISPR Gene Dependency
Description: Bladder Squamous Cell Carcinoma cell line (Cancer Dependency Map)
Link: https://depmap.org/portal/cell_line/ACH-001411
Set type: cell line
Association: gene-cell line associations by sensitivity of cell line to gene knockdown
Measurement: relative cell proliferation

Genes (445):
MTPN, RIPOR3, MVB12B, PCDHGB3, FAM174B, CNTROB, HLA-G, ICAM4, FAHD1, PABPN1L, AGXT2, OLFM1, C10orf53, TRMT10A, FKBP9, ZNF679, RHEX, IL11, PTPRS, NT5C1A, LZTS1, HSBP1L1, MN1, TBX4, AMN,
BHLHE41, CHST4, GATA5, FIBIN, AMIGO2, SLC18A3, HPS3, RNF166, LAG3, SUN3, ZNF662, DUS1L, ADAMTS4, ZNF667, PDZRN4, CACNA1G, SACK1H, HRAS, MYH3, ITGA9, SLC9A8, TMEM129, GPR4, NAGS, LARP1B,
ANKRD31, MDK, EEIG1, HAND1, SLC25A17, NGB, RHBDL3, SLC28A1, RORC, MUC5B, CIDEC, VSTM2B, TRIM4, DTX1, TRMT1, NTN4, MLEC, SPOCK2, OTUD3, PSRC1, OR6B3, KIF15, PURB, UBR3, DRG2,
LTA, BTBD1, TF, MEGF8, BCL2L11, C6orf15, SESN3, PCDHB16, KLF1, OTOL1, FAM3A, RGCC, CCDC182, ACTR1B, IL36A, HLA-C, ZFP37, MPG, SGCE, NPHP4, CCS, SLC28A2, ACTN1, ZDHHC8, ASRGL1,
TUSC2, AMDHD1, MFNG, FXYD7, HELT, FADS6, DEF8, EPB42, SFXN4, TRIM49D1, FERMT1, ONECUT3, COPS9, FBXO41, CNN3, KIAA1191, NIPAL1, PIK3R1, ENTPD2, GGN, TAOK3, VWA1, CCDC183, MADCAM1, SLC6A11,
POU5F1, KPLCE, SHROOM1, KCNG3, TRIM9, PTH2, FZD9, FCER2, OGFOD3, CAPN2, PLEKHA8, RTL5, NLRP7, PHF21B, MOK, BRICD5, COXFA4L2, PLA2G4F, OTP, TULP1, CFAP43, RASL10A, SKOR1, IFT43, ALPL,
TREML2, RNF115, PTF1A, RTKN, CNNM1, RCN3, HLA-B, GAB1, CASP6, CLCN2, ARHGAP27, BCAN, TMEM198, SLC22A9, MCPH1, GGA1, TRIM46, UGDH, LANCL2, HIGD1B, USP35, SNED1, LRRC71, FBXL8, PTPRN2,
RNASET2, TEAD4, TTLL2, AAR2, CAMKK2, RAB23, MRC1, SEMA3G, EPB41L1, GPT2, TPTE2, NEMF, GSC, COTL1, KNSTRN, CCDC93, C15orf61, GRIN1, WDTC1, TGFBR1, GTF2IRD1, PHETA2, TUBAL3, PROK2, FAM89B,
HOXC5, LINGO3, MTR, PCDHB6, RNF135, TEPSIN, RPL3L, SOWAHB, DISC1, DCAF4, MUC17, SGO2, OR8B12, GJA8, PLEKHH1, OR6K3, PCDHA7, PKN3, CROCC, FBRSL1, ELF2, DLGAP5, FOXO3B, GSDMD, SPDYE4,
SRC, DMRTB1, PCMTD2, GRM4, ZNF671, C1QTNF1, ANKS6, TBC1D2B, THEM4, LACTB, RET, CEP97, H4C7, LRRC26, TTYH2, SEMA3F, THAP12, MANBAL, HDGFL3, AMPD3, TSPYL4, PINX1, KLRG2, B3GAT3, GPR84,
RPL41, KRTAP10-1, INPP5E, ANGEL1, SLC45A2, TXLNB, CHST8, DCHS2, PLD1, ZNRD2, AMPD1, KCNS1, ZNF467, LRP5, MFF, TRIM7, GABARAPL1, DNAH1, MYBPC3, SFRP1, RLN3, LIPM, MZF1, SMIM2, SGSM2,
TP63, TTC7A, GIMAP1, NUDT16L1, MDFI, CHST1, ATG2A, RABL2A, C19orf67, SLC9A3, AMFR, METTL27, RNF175, KRABD1, SNCB, TAF9B, CDH15, SLC46A2, THEM5, STK39, HRG, SPATC1L, REXO2, SLC10A4, PCM1,
PPP4R3A, TBXA2R, ZNF688, TRIM41, FBXO28, KIR2DL4, SOWAHA, C3orf62, SPATA33, PTOV1, SPATS1, IRX1, CASR, PCK1, ZNF513, SLC6A1, TEX14, ARRB1, OR5M8, EDNRB, AIMP2, ABCB4, POU3F3, TCF7, CENPF,
ZNF75D, GOLGA5, PEX1, CSF1, IFI27L2, BEST2, TFR2, UAP1, CDC42EP2, ZKSCAN1, FZD5, FPR3, USP28, C1QTNF4, LRRC56, COL5A2, ZNF18, ZNF713, CLCC1, H3C3, HCFC2, SULT1A1, NSUN6, VWA7, TAP1,
PYGM, TRIP4, SERPINA12, ZNF580, TMEM151A, MYL4, JAKMIP3, XCL1, SLC39A8, PLA2G3, ANTKMT, S1PR2, COL9A1, ATAD3B, CTSV, IL36B, HES5, RHOH, TBC1D16, NDUFS6, MIB1, HSF4, ANKHD1, TNFRSF4, TAS1R1,
ENTPD5, NMU, SHC2, GGCX, TMEM248, COL6A6, IDH3G, MYO1A, OXGR1, KMT5C, KIF2C, KLF7, SPATC1, VWA8, CEPT1, NFKBIE, PI4KB, IYD, VSX1, STEEP1, CALCA, EMC10, MYF6, WASHC2A, UGP2,
RAB5B, SCG5, ADM5, ZFP36L2, GDF1, PEMT, IFI27L1, PDYN, EIF4E2, NAP1L5, CHKA, LELP1, UNC5B, LYPD4, PNPLA7, S100A11, TAGAP, LRRC75A, MYT1L, MAP2, TNFRSF8, BRD7, ZNF775, MNT, IL1B,
NTM, DEFB129, ZNF623, ZNF280C, CNTNAP5, RALGPS1, PIWIL3, ARHGEF28, PLIN3, NAF1, QPCT, MME, AKIRIN1, ENPEP, IER3, COMMD8, CHD5, LYPD6B, PDCD6, S100B
